# deltoid tuberosity development

Organism: Macaca mulatta
Source: Gene Ontology annotations
Aspect: biological process
Evidence codes: IEA electronic annotation

The process whose specific outcome is the progression of the deltoid tuberosity over time, from its formation to the mature structure. The deltoid tuberosity is the region on the shaft of the humerus to which the deltoid muscle attaches. The deltoid tuberosity develops through endochondral ossification in a two-phase process; an initiating tendon-dependent phase, and a muscle-dependent growth phase.

Genes annotated directly (2):
- BMP4 (bone morphogenetic protein 4): involved in, IEA
- PITX2 (paired like homeodomain 2): involved in, IEA

Identifier: GO:0035993
Parent terms: is a animal gross anatomical part developmental process; part of limb development; part of bone development
